Matrix metalloproteases (MMP)
Drosophila melanogaster, FlyBase gene groups

Identifier: FBgg0001446
Parent terms: subgroup of Metzincins (MET)

Members (2):
- Mmp1 (Matrix metalloproteinase 1)
- Mmp2 (Matrix metalloproteinase 2)
